Transient receptor potential cation channel V1 (TRPV1)
Therapeutic Target Database, successful target

Gene: TRPV1
Synonyms: Vanilloid receptor 1; VR1; TrpV1; Transient receptor potential cation channel subfamily V member 1; Osm-9-like TRP channel 1; OTRPC1; Capsaicin receptor
Class: Transient receptor potential catioin channel
Function: Ligand-activated non-selective calcium permeant cation channel involved in detection of noxious chemical and thermal stimuli. Seems to mediate proton influx and may be involved in intracellular acidosis in nociceptive neurons. Involved in mediation of inflammatory pain and hyperalgesia. Sensitized by a phosphatidylinositol second messenger system activated by receptor tyrosine kinases, which involves PKC isozymes and PCL. Activation by vanilloids, like capsaicin, and temperatures higher than 42 degrees Celsius, exhibits a time- and Ca(2+)-dependent outward rectification, followed by a long-lasting refractory state. Mild extracellular acidic pH (6.5) potentiates channel activation by noxious heat and vanilloids, whereas acidic conditions (pH <6) directly activate the channel. Can be activated by endogenous compounds, including 12-hydroperoxytetraenoic acid and bradykinin. Acts as ionotropic endocannabinoid receptor with central neuromodulatory effects. Triggers a form of long-term depression (TRPV1-LTD) mediated by the endocannabinoid anandamine in the hippocampus and nucleus accumbens by affecting AMPA receptors endocytosis.

Drugs by highest clinical status
Approved: Capsaicin (agonist)
Phase 3: CNTX-4975 (agonist)
Phase 2: XEN-D0501 (antagonist); Resiniferatoxin (activator); PAC-14028 (antagonist); GRC-15300 (antagonist); DWP-05195 (antagonist); SB-705498 (blocker)
Phase 1: ABT-102 (blocker); MR-1817 (antagonist); PF-3864086 (antagonist); PHE-377 (antagonist); JNJ-39439335 (antagonist); CA-011 (agonist); SAR-115740 (antagonist); GRC-6211 (antagonist); BIO-017
Patented: PMID25666693-Compound-121 (antagonist); PMID25666693-Compound-95 (antagonist); PMID25666693-Compound-149 (antagonist); PMID25666693-Compound-60 (antagonist); PMID25666693-Compound-2 (antagonist); PMID25666693-Compound-150 (antagonist); PMID25666693-Compound-133 (antagonist); PMID25666693-Compound-158 (antagonist); PMID25666693-Compound-103 (antagonist); PMID25666693-Compound-58 (antagonist); PMID25666693-Compound-104 (antagonist); PMID25666693-Compound-126 (antagonist); PMID25666693-Compound-140 (antagonist); PMID25666693-Compound-5 (antagonist); PMID25666693-Compound-23 (antagonist); PMID25666693-Compound-70 (antagonist); PMID25666693-Compound-73 (antagonist); PMID25666693-Compound-61 (antagonist); PMID25666693-Compound-88 (antagonist); PMID25666693-Compound-145 (antagonist); PMID25666693-Compound-71 (antagonist); PMID25666693-Compound-97 (antagonist); PMID25666693-Compound-44 (antagonist); PMID25666693-Compound-93 (antagonist); PMID25666693-Compound-154 (antagonist); PMID25666693-Compound-99 (antagonist); PMID25666693-Compound-116 (antagonist); PMID25666693-Compound-28 (antagonist); PMID25666693-Compound-90 (antagonist); PMID25666693-Compound-37 (antagonist); PMID25666693-Compound-3 (antagonist); PMID25666693-Compound-85 (antagonist); PMID25666693-Compound-41 (antagonist); PMID25666693-Compound-56 (antagonist); PMID25666693-Compound-50 (antagonist); PMID25666693-Compound-117 (antagonist); PMID25666693-Compound-17 (antagonist); PMID25666693-Compound-127 (antagonist); PMID25666693-Compound-131 (antagonist); PMID25666693-Compound-119 (antagonist); PMID25666693-Compound-134 (antagonist); PMID25666693-Compound-123 (antagonist); PMID25666693-Compound-13 (antagonist); PMID25666693-Compound-135 (antagonist); PMID25666693-Compound-111 (antagonist); PMID25666693-Compound-84 (antagonist); PMID25666693-Compound-79 (antagonist); PMID25666693-Compound-128 (antagonist); PMID25666693-Compound-40 (antagonist); PMID25666693-Compound-34 (antagonist); PMID25666693-Compound-25 (antagonist); PMID25666693-Compound-113 (antagonist); PMID25666693-Compound-153 (antagonist); PMID25666693-Compound-51 (antagonist); PMID25666693-Compound-77 (antagonist); PMID25666693-Compound-10 (antagonist); PMID25666693-Compound-114 (antagonist); PMID25666693-Compound-12 (antagonist); PMID25666693-Compound-87 (antagonist); PMID25666693-Compound-138 (antagonist)
Patented: PMID25666693-Compound-76 (antagonist); PMID25666693-Compound-115 (antagonist); PMID25666693-Compound-108 (antagonist); PMID25666693-Compound-74 (antagonist); PMID25666693-Compound-78 (antagonist); PMID25666693-Compound-42 (antagonist); PMID25666693-Compound-130 (antagonist); PMID25666693-Compound-124 (antagonist); PMID25666693-Compound-110 (antagonist); PMID25666693-Compound-69 (antagonist); PMID25666693-Compound-82 (antagonist); PMID25666693-Compound-118 (antagonist); PMID25666693-Compound-26 (antagonist); PMID25666693-Compound-101 (antagonist); PMID25666693-Compound-30 (antagonist); PMID25666693-Compound-15 (antagonist); PMID25666693-Compound-65 (antagonist); PMID25666693-Compound-55 (antagonist); PMID25666693-Compound-143 (antagonist); PMID25666693-Compound-66 (antagonist); PMID25666693-Compound-4 (antagonist); PMID25666693-Compound-80 (antagonist); PMID25666693-Compound-72 (antagonist); PMID25666693-Compound-11 (antagonist); PMID25666693-Compound-20 (antagonist); PMID25666693-Compound-159 (antagonist); PMID25666693-Compound-102 (antagonist); PMID25666693-Compound-48 (antagonist); PMID25666693-Compound-9 (antagonist); PMID25666693-Compound-27 (antagonist); PMID25666693-Compound-94 (antagonist); PMID25666693-Compound-52 (antagonist); PMID25666693-Compound-59 (antagonist); PMID25666693-Compound-31 (antagonist); PMID25666693-Compound-22 (antagonist); PMID25666693-Compound-147 (antagonist); PMID25666693-Compound-62 (antagonist); PMID25666693-Compound-141 (antagonist); PMID25666693-Compound-155 (antagonist); PMID25666693-Compound-148 (antagonist); PMID25666693-Compound-46 (antagonist); PMID25666693-Compound-1 (antagonist); PMID25666693-Compound-98 (antagonist); PMID25666693-Compound-137 (antagonist); PMID25666693-Compound-162 (antagonist); PMID25666693-Compound-29 (antagonist); PMID25666693-Compound-47 (antagonist); PMID25666693-Compound-109 (antagonist); PMID25666693-Compound-146 (antagonist); PMID25666693-Compound-156 (antagonist); PMID25666693-Compound-24 (antagonist); PMID25666693-Compound-7 (antagonist); PMID25666693-Compound-35 (antagonist); PMID25666693-Compound-142 (antagonist); PMID25666693-Compound-19 (antagonist); PMID25666693-Compound-157 (antagonist); PMID25666693-Compound-86 (antagonist); PMID25666693-Compound-136 (antagonist); PMID25666693-Compound-92 (antagonist); PMID25666693-Compound-6 (antagonist)
Patented: PMID25666693-Compound-63 (antagonist); PMID25666693-Compound-53 (antagonist); PMID25666693-Compound-75 (antagonist); PMID25666693-Compound-8 (antagonist); PMID25666693-Compound-57 (antagonist); PMID25666693-Compound-49 (antagonist); PMID25666693-Compound-43 (antagonist); PMID25666693-Compound-129 (antagonist); PMID25666693-Compound-112 (antagonist); PMID25666693-Compound-81 (antagonist); PMID25666693-Compound-122 (antagonist); PMID25666693-Compound-106 (antagonist); PMID25666693-Compound-14 (antagonist); PMID25666693-Compound-32 (antagonist); PMID25666693-Compound-139 (antagonist); PMID25666693-Compound-16 (antagonist); PMID25666693-Compound-38 (antagonist); PMID25666693-Compound-54 (antagonist); PMID25666693-Compound-125 (antagonist); PMID25666693-Compound-45 (antagonist); PMID25666693-Compound-83 (antagonist); PMID25666693-Compound-36 (antagonist); PMID25666693-Compound-89 (antagonist); PMID25666693-Compound-33 (antagonist); PMID25666693-Compound-91 (antagonist); PMID25666693-Compound-132 (antagonist); PMID25666693-Compound-120 (antagonist); PMID25666693-Compound-39 (antagonist); PMID25666693-Compound-161 (antagonist); PMID25666693-Compound-100 (antagonist); PMID25666693-Compound-64 (antagonist); PMID25666693-Compound-67 (antagonist); PMID25666693-Compound-21 (antagonist); PMID25666693-Compound-151 (antagonist); PMID25666693-Compound-160 (antagonist); PMID25666693-Compound-144 (antagonist); PMID25666693-Compound-107 (antagonist); PMID25666693-Compound-18 (antagonist); PMID25666693-Compound-105 (antagonist); PMID25666693-Compound-96 (antagonist); PMID25666693-Compound-152 (antagonist); PMID25666693-Compound-68 (antagonist)
Discontinued in Phase 2: Nuvanil (agonist); AZD1386 (blocker); DA-5018 (modulator); JTS-653 (antagonist); NGD-8243 (blocker)
Discontinued in Phase 1: AMG-517 (blocker)
Preclinical: A-425619 (blocker)
Terminated: BL-1872 (modulator); AMG-8562 (blocker)
Investigative: 4-tert-butyl-N-(quinolin-3-yl)benzamide (inhibitor); 4-butyl-N-(pyridin-3-yl)benzamide (inhibitor); 4-butyl-N-(quinolin-3-yl)benzamide (inhibitor); 4-(cyclohexylamino)-N-(quinolin-3-yl)benzamide (inhibitor); phenylacetylrinvanil (activator); KMJ-372 (antagonist); N-[2-(5-hydroxy-1H-indol-3-yl)ethyl]undecanamide (inhibitor); AMG-8563 (blocker); [125I]resiniferatoxin (blocker (channel blocker)); ABT-116 (antagonist); 6'-Iodononivamide (inhibitor); PPAHV (activator); 4-(methyl(octyl)amino)-N-(quinolin-3-yl)benzamide (inhibitor); A-795614 (inhibitor); 4-butyl-N-phenylbenzamide (inhibitor); 4-nonyl-N-(quinolin-3-yl)benzamide (inhibitor); 4-(hexyl(methyl)amino)-N-(quinolin-3-yl)benzamide (inhibitor); 4-pentyl-N-pyridin-3-yl benzamide (inhibitor); 6-iodo-nordihydrocapsaicin (blocker (channel blocker)); 4-(3-methylpyridin-2-yl)-N-p-tolylbenzamide (inhibitor); N-methyl-4-pentyl-N-(pyridin-3-yl)benzamide (inhibitor); (R)-1-(1H-indazol-4-yl)-3-(1-p-tolylethyl)urea (inhibitor); 2-(4-pentylphenyl)-N-(pyridin-3-yl)acetamide (inhibitor); 4-butyl-N-(isoquinolin-5-yl)benzamide (inhibitor); A778317 (blocker (channel blocker)); 4-decyl-N-(pyridin-3-yl)benzamide (inhibitor); 1-(4-Bromo-benzyl)-3-quinazolin-8-yl-urea (inhibitor); [3H]A778317 (blocker (channel blocker)); 4-octyl-N-(quinolin-3-yl)benzamide (inhibitor); arvanil (activator); 4-propyl-N-(quinolin-3-yl)benzamide (inhibitor); 4-butyl-N-(7-hydroxynaphthalen-1-yl)benzamide (inhibitor); (5E,8E,11E,14E)-Icosa-5,8,11,14-tetraenal (inhibitor); JNJ-17203212 (inhibitor); N-[2-(5-hydroxy-1H-indol-3-yl)ethyl]linoleamide (inhibitor); (E)-Octadec-9-enal (inhibitor); LASSBio-881 (agonist); N-(4-iodophenyl)-4-(trifluoromethyl)benzamide (inhibitor); 12S-HPETE (activator); 1,3-dibenzyl urea (inhibitor); 4-heptyl-N-(pyridin-3-yl)benzamide (inhibitor); (S)-1-(1H-indazol-4-yl)-3-(1-p-tolylethyl)urea (inhibitor); 1-(isoquinolin-5-yl)-3-(4-morpholinobenzyl)urea (inhibitor); ASP-8370 (antagonist); 15S-HPETE (activator); SB-782443 (inhibitor); A-993610 (blocker); agatoxin 489 (blocker (channel blocker)); 4-(butyl(methyl)amino)-N-(quinolin-3-yl)benzamide (inhibitor); NE-28345 (modulator); BCTC (blocker); 4-octyl-N-(pyridin-3-yl)benzamide (inhibitor); N-[2-(5-hydroxy-1H-indol-3-yl)ethyl]lauramide (inhibitor); 1-benzhydryl-3-(isoquinolin-5-yl)urea (inhibitor); ATC-120 (inhibitor); 4-hexyl-N-(quinolin-3-yl)benzamide (inhibitor); SB452533 (blocker (channel blocker)); KJM429 (antagonist); N-(4-tert-butylphenyl)-4-(pyridin-2-yl)benzamide (inhibitor); N-(4-iodophenyl)-4-(trifluoromethoxy)benzamide (inhibitor)
Investigative: AMG-628 (inhibitor); 4-(methyl(nonyl)amino)-N-(quinolin-3-yl)benzamide (inhibitor); 1-(isoquinolin-5-yl)-3-(1-phenylpropyl)urea (inhibitor); AMG 9810 (blocker (channel blocker)); (E)-3-(4-tert-Butyl-phenyl)-N-phenyl-acrylamide (inhibitor); 4-heptyl-N-(quinolin-3-yl)benzamide (inhibitor); 4-Pyridin-2-yl-piperazine-1-carboxylic acid amide (inhibitor); Pyrrolidin-1-yl-thiourea (inhibitor); NADA (blocker (channel blocker)); CAPSAZEPINE (inhibitor); 5S-HPETE (activator); SC-0030 (inhibitor); diphenylboronic anhydride (activator); 5S-HETE (activator); 2-APB (activator)
